# Nono (non-POU-domain-containing, octamer binding protein)

Organism: Mus musculus
Source: RegNetwork

Targets (12):
Rac1, Ywhae, Per1, Tcf3, Per2, Nanog, Rasd1, Smarca2, Rara, Spi1, Smarca4, Pou5f1
